Polyneuropathy due to drugs
Homo sapiens, Enrichr library PheWeb 2019

Set type: genes mapped to variants associated with a trait
Resource: http://pheweb.sph.umich.edu/

Genes (19):
- ACAN (aggrecan)
- AKR1E2 (aldo-keto reductase family 1 member E2)
- AMY1C (amylase alpha 1C)
- CCDC141 (coiled-coil domain containing 141)
- CDH4 (cadherin 4)
- EPB41L3 (erythrocyte membrane protein band 4.1 like 3)
- ERI3 (ERI1 exoribonuclease family member 3)
- HPS1 (HPS1 biogenesis of lysosomal organelles complex 3 subunit 1)
- HPSE2 (heparanase 2 (inactive))
- HTT (huntingtin)
- MAF (MAF bZIP transcription factor)
- OR6A2 (olfactory receptor family 6 subfamily A member 2)
- SPATA8 (spermatogenesis associated 8)
- TBL1X (transducin beta like 1 X-linked)
- TET1 (tet methylcytosine dioxygenase 1)
- TNFRSF10D (TNF receptor superfamily member 10d)
- XKR6 (XK related 6)
- ZNF519 (zinc finger protein 519)
- ZNF726 (zinc finger protein 726)
